# crp KO iModulon

Organism: Escherichia coli K-12 MG1655
Source: iModulonDB, dataset modulome
Method: independent component analysis of an RNA expression compendium
Expression variance explained: 0.31%

Member genes:
- gcd (b0124): quinoprotein glucose dehydrogenase [Carbohydrate transport and metabolism]
- rhlE (b0797): ATP-dependent RNA helicase RhlE [Nucleotide transport and metabolism]
- ybiJ (b0802): DUF1471 domain-containing protein YbiJ [Function unknown]
- bhsA (b1112): DUF1471 domain-containing multiple stress resistance outer membrane protein BhsA [Cell wall/membrane/envelope biogenesis]
- yneE (b1520): conserved inner membrane protein YneE [Function unknown]
- ydeA (b1528): L-arabinose exporter [Amino acid transport and metabolism]
- ydfZ (b1541): putative selenoprotein YdfZ [Function unknown]
- ydhP (b1657): putative transporter YdhP [Amino acid transport and metabolism]
- ydiH (b1685): protein YdiH [Function unknown]
- yedR (b1963): putative inner membrane protein
- yohJ (b2141): PF03788 family membrane protein YohJ [Function unknown]
- guaB (b2508): inosine 5'-monophosphate dehydrogenase [Nucleotide transport and metabolism]
- mscS (b2924): small conductance mechanosensitive channel MscS [Cell wall/membrane/envelope biogenesis]
- yhcN (b3238): DUF1471 domain-containing stress-induced protein YhcN [Function unknown]
- pgi (b4025): glucose-6-phosphate isomerase [Nucleotide transport and metabolism]
- psiE (b4030): putative phosphate starvation-inducible protein [Function unknown]
- yjcB (b4060): uncharacterized protein YjcB [Function unknown]
- proP (b4111): osmolyte:H(+) symporter ProP [Amino acid transport and metabolism]

Function: crp KO and compensatory regulatory changes
Category: Carbon Metabolism
